# Pindolol Action Pathway

Organism: Homo sapiens
Source: PathWhiz, Enrichment Map gene sets

Genes (47):
- ATP1A3 (ATPase Na+/K+ transporting subunit alpha 3)
- KCNJ8 (potassium inwardly rectifying channel subfamily J member 8)
- PRKAR1A (protein kinase cAMP-dependent type I regulatory subunit alpha)
- ABCC9 (ATP binding cassette subfamily C member 9)
- TPM1 (tropomyosin 1)
- ATP1B4 (ATPase Na+/K+ transporting family member beta 4)
- KCNJ2 (potassium inwardly rectifying channel subfamily J member 2)
- DLG1 (discs large MAGUK scaffold protein 1)
- ATP1B2 (ATPase Na+/K+ transporting subunit beta 2)
- KCNJ4 (potassium inwardly rectifying channel subfamily J member 4)
- SNTB2 (syntrophin beta 2)
- CACNA1G (calcium voltage-gated channel subunit alpha1 G)
- ALG10B (ALG10 alpha-1,2-glucosyltransferase B)
- ATP1B3 (ATPase Na+/K+ transporting subunit beta 3)
- ATP1A4 (ATPase Na+/K+ transporting subunit alpha 4)
- FXYD2 (FXYD domain containing ion transport regulator 2)
- KCND3 (potassium voltage-gated channel subfamily D member 3)
- KCNE2 (potassium voltage-gated channel subfamily E regulatory subunit 2)
- KCNJ5 (potassium inwardly rectifying channel subfamily J member 5)
- PRKACA (protein kinase cAMP-activated catalytic subunit alpha)
- KCNJ3 (potassium inwardly rectifying channel subfamily J member 3)
- ADRB1 (adrenoceptor beta 1)
- CACNA1H (calcium voltage-gated channel subunit alpha1 H)
- SCN5A (sodium voltage-gated channel alpha subunit 5)
- ATP1B1 (ATPase Na+/K+ transporting subunit beta 1)
- RYR2 (ryanodine receptor 2)
- ATP2A2 (ATPase sarcoplasmic/endoplasmic reticulum Ca2+ transporting 2)
- CACNA1C (calcium voltage-gated channel subunit alpha1 C)
- TPM2 (tropomyosin 2)
- SNTB1 (syntrophin beta 1)
- KCNA5 (potassium voltage-gated channel subfamily A member 5)
- SNTA1 (syntrophin alpha 1)
- CACNB1 (calcium voltage-gated channel auxiliary subunit beta 1)
- CACNA2D2 (calcium voltage-gated channel auxiliary subunit alpha2delta 2)
- KCNE1 (potassium voltage-gated channel subfamily E regulatory subunit 1)
- KCNJ11 (potassium inwardly rectifying channel subfamily J member 11)
- SLC8A1 (solute carrier family 8 member A1)
- ATP1A1 (ATPase Na+/K+ transporting subunit alpha 1)
- ABCC8 (ATP binding cassette subfamily C member 8)
- PLN (phospholamban)
- ATP1A2 (ATPase Na+/K+ transporting subunit alpha 2)
- KCNH2 (potassium voltage-gated channel subfamily H member 2)
- KCNQ1 (potassium voltage-gated channel subfamily Q member 1)
- KCNK1 (potassium two pore domain channel subfamily K member 1)
- KCNIP2 (potassium voltage-gated channel interacting protein 2)
- CHRM2 (cholinergic receptor muscarinic 2)
- HCN4 (hyperpolarization activated cyclic nucleotide gated potassium channel 4)

Identifier: PW000374
